Regulator: HNF4A (hepatocyte nuclear factor 4 alpha)
Organism: Homo sapiens
Source: RegNetwork

Targets (1956):
BST1, OSBPL10, ACOX1, MIR3684, MST1, SMYD3, PCK2, AMPD2, TTC7B, H4C14, STAT5A, RPS21, TACR2, PRR34-AS1, CYP4F12, NHERF1, TGIF1, PATZ1, PHACTR4, UGT2B7, SLC13A3, DDI2, BLCAP, STK24, FARS2,
RIN2, ARL8A, AGXT, TMEM59L, RPL34-DT, TCF7L2, SLC51B, CCDC159, PANK2, BUB1, FNDC4, IQANK1, ARLN, DAAM1, PRPF40A, LOC730183, CCL16, IGSF23, ARID1A, ZDHHC9, PRKCD, SRP54, NR2C2, SIRT7, TMEM120B,
TJAP1, DTX3, TMEM139, PRR7, GSPT1, CCDC146, MRPL40, ASAH2, C6orf47, SERPINB1, EIF6, MARCHF9, NFATC3, MCRIP2, CX3CL1, CCS, LRR1, FTSJ3, NPHS2, SNORA28, DDO, GSN, SHANK1, RPL13A, APOC3,
LINC00112, CRYBB2P1, SNORC, ST6GALNAC1, MIA2, MLH1, SHPRH, SLC22A7, ACADVL, CLSTN3, EEF1A1, NOXO1, SOCS2-AS1, FZD2, CCNT2, TCP1, H4C12, GRTP1, DYNLT4, RNF5, DCTN5, LUZP4, TAOK3, EIF2B4, F10,
SEC16A, SEC24C, MIR3939, ACAT2, TSSK3, NDC1, C8B, CNOT9, UBA5, DTX2, CCDC71, CBLN3, SELENOH, TLCD3B, HAAO, PROX1, MIR608, AKR1C4, CUEDC2, ABCC6, ST3GAL6-AS1, SCAND3, LRPPRC, EPS8L3, ANKRD11,
MAP3K11, HNF1A, BLOC1S5, UGT1A7, NDUFS1, TEX15, UBE2E1, EMC9, ZIC4, WDR81, GOLT1A, PANK1, SMPDL3A, SPAG8, UROC1, VAT1L, TLX2, ITGB1BP1, RPS6KB2, MGAT1, HADHB, ADCY7, SLC75A1, PKD1P1, AAMP,
BTN3A2, BPHL, TPP1, LEAP2, GXYLT2, ERBB2, SNORD60, CYP2B7P, NCKAP1, TRIM47, ETFA, DNAH14, ABLIM1, PBX2, DHX35, PAK6, TRMT2A, RECQL5, SWI5, DEPP1, CLUH, STAT5B, CNST, GNAZ, SYN3,
PDIK1L, LAMA5, ZNF219, SATB1, PLSCR1, MAB21L4, CCL27, OPA1, CHST13, RNF217-AS1, LOC143666, DOLPP1, PPIAL4E, RPS25, TNFSF11, MIR4710, CYP2D6, STK4, COMT, SH2D3C, TPTEP2, TK1, MIR3925, VIL1, FAM86C1P,
TMEM169, NR2F1, MAP4K2, SLC16A3, MPL, VWA3B, MIR4530, COG7, SNORD73A, ATXN7, IFIH1, HRH1, ZNF358, PGPEP1, PLEKHG6, HK1, IL40, RNASE4, PXMP4, GALK1, USP42, NR2F6, MIR3175, LINC00881, LZTS3,
VPS26B, PACSIN3, BDH1, WSB2, HIKESHI, ELOA3DP, ZNF548, CCL20, COA4, AMACR, DPF3, GMPR2, RAB11B-AS1, TCEA2, SAMD4A, DNAI1, ACSS2, GPN2, OAS1, TAF4, NEUROG3, CRYZL1, EIF4G1, GGNBP2, NPC1L1,
SLC41A1, SMIM24, MAGEA3, LSM7, KLF3-AS1, MAGEA2, PMS2, ZFP36L2, TCIRG1, ARHGAP45, TOMM70, COQ6, HP, SPEM1, ZFAND6, MIR3936HG, ANKS4B, VTN, SUFU, PRRT2, LINC00671, RNF208, OR5B12, SNORA29, ANKRD63,
SCAF11, TMEM256-PLSCR3, KIF16B, SNORA17A, XYLB, SUCLA2, NAV1, CSNK1A1, GCC2, MIR3658, WWC2, APOC1P1, CA8, LOC100129034, MT1G, SPRYD7, SAT1, CDC50B, SLC4A1, ATP7B, CSTF1, UGT2B10, CLSPN, CLDN9, ACTB,
CPED1, GET1, CFAP97D1, H1-1, RBFOX2, TEN1-CDK3, SAMSN1, USP19, PLEKHG2, EXOSC9, RBP2, ZNF184, IL17RB, TRAF4, U2SURP, LINC02908, CARS1, CYP2C8, ZDHHC19, TAT, PTGR1, ADD3, C4B_2, ABCC10, LINC00526,
ASXL1, PRDM10-DT, ROMO1, SLC39A5, H2BC21, MIDN, DIP2C-AS1, CA5A, SREBF2, OR4F6, RNF5P1, MPPED2, PON2, ASGR2, BORCS7, MIR3128, HINT2, ENO3, DIDO1, RTL4, RASSF10, HOXC6, SOWAHA, ZBTB42, DES,
INPP5K, LZIC, FAXDC2, DNAJC25, CTSH, SOAT2, GTPBP1, LOC100499489, PRKCB, CNOT1, PABPC1L2B, SBK1, PSME2, ESRRA, APOL1, REST, SNORA55, PPIAL4G, FBRSL1, NXPH1, PPP2CA, CFAP65, TOMM40, H3C10, SLC25A13,
LCAT, CREBBP, ODC1, SRFBP1, KDM6B, MAPK9, TNFRSF12A, TNR, CDKN1A, USP9X, APOB, GTF2H2, SMTN, ATXN7L1, DLK1, SLC39A4, ACOX2, CTAG2, CDK16, PHLDB3, HOMER3, COQ5, MIR22HG, PGAP3, ATPAF1,
TMCO1, PRKACA, DENND1C, PSMB3, RTBDN, UBE2K, MED14, KRTAP3-1, MAN1A1, CCDC106, TNFAIP2, FXYD7, LGI4, C4orf51, KCNAB2, ZNF443, C8A, MIR4775, NACC1, PAK3, NUDT3, UGDH-AS1, GPT, PHB2, SHLD2,
THNSL1, C11orf52, SEMA6C, SMAGP, ZSWIM3, RNF149, CYP27A1, SPATA2, PPARA, ERI3, LINC-ROR, ANAPC5, ZNF799, CALHM2, SMAD3, ENOPH1, AIFM2, NOS1AP, ANG, PPIP5K2, ZNF343, ZNF441, N4BP2, MIR1915HG, GPRC5C,
TFR2, YEATS4, HPR, PCSK9, NEURL2, FAM131A, PPM1G, H4C8, TRIM40, RHOXF2B, DNAJA2, WDTC1, ATP2A3, SH2B3, NHSL3, IL2RG, COL18A1-AS1, TRIR, NSMF, HGD, TTC31, SLC7A5P2, KRTAP5-AS1, DECR2, SSUH2,
NFE2L2, TRMT1L, SMG5, CYP8B1, ARSF, NRIP1, ATF4, BABAM2-AS1, KRT5, CEBPZOS, LZTR1, ICAM2, LCK, RFLNB, LAD1, IDH1-AS1, TUBB4B, MSH5, RAB17, RXRB, ETV4, SEC31A, RPAIN, MIR933, WDR18,
OSGIN1, SYNJ2, USP20, ACSL5, STKLD1, GAGE2B, LRP1, ZPR1, PLCD3, LDHD, MSL2, GAGE12F, DOCK7, NID1, CHD3, PPTC7, SLC68A1, RPP21, CBY3, DHRS3, GPR179, IRF2BP2, TMEM143, NR2E1, PJA2,
LTV1, SLC30A4, ZNF214, SLC14A1, PDZK1, SP1, PPP1R1B, VARS2, CHRNA4, PHF6, HOXB5, PALM3, RBM25, LTBP1, TSEN54, MXI1, MTPAP, MRM2, SPMIP1, PIEZO1, EEF2KMT, NCOA6, OR1L8, HNRNPA3, ID1,
KLF1, RPL36AL, AGPS, AGMAT, AIFM3, MASP2, SEPSECS, ARHGAP1, RMI2, H4C4, FTH1, DNAJC25-GNG10, MANBAL, UBE2I, E2F5, TST, STK11, RARA, CLASP1, RUMY2, LTB4R, MTF2, MIR4734, FGFR2, HOOK2,
ABHD17B, TP53, MST1P2, MRPL45, SEC23A, ST8SIA1, SERPINA12, C1QTNF5, TDP2, RASGEF1C, LRG1, H2AC4, MEP1A, SLC5A7, RAD18, EPB41L2, ZFTA, TCAF1, PAQR4, RIPK4, TSPO, TOMM6, VWCE, MECR, FASN,
ANKS1B, UBAC1, USP27X, INHA, TRMT11, IFFO1, PLA2G12B, GNL3, PIK3CG, IER5, AHCY, STK11IP, CCL15-CCL14, SENP3-EIF4A1, FKBP10, KLHL28, SNAI3, FAT4, JAK3, CD151, MIR455, BIRC6, ZBED11, AFF1-AS1, WTAP,
IL13RA1, EXOC5, ACY3, CKMT1B, SUOX, NR1D1, SNORD51, RMND5A, MIR4476, MYL12B, NRBP2, CAMK2N1, NHLH1, ERGIC1, MIR4540, GTPBP3, MYRF-AS1, GFI1B, SMARCD2, G6PC1, APBB2, MIF, INF2, RHOXF2, STARD7,
SAMHD1, MIR4664, PYY, MYBPH, TEN1, RMRP, RENBP, ZNF831, RBM15, FCHO2, ACOT13, RREB1, GPD1, H2AC13, MTUS1, STRIP2, MALSU1, TLCD4, ENPP7, ATP5MJ, HIPK1, TRIM10, INTS9, CDK3, FBLN1,
DHFR, AGPAT1, CDC14B, APC2, GOLPH3L, NEMP2, GGT1, ATP6V1A, MYEOV, DDIT3, HBA1, SENP3, LINC00977, AMBRA1, LSP1P5, TCF7L1, LINC00838, TMT1B, ODAD3, GNG4, KMT5A, SUN2, C1QL3, MIR195, MPC1,
LOC100130691, DLG4, AFF3, POU6F2-AS1, MIR4492, TNPO1, MIR1250, AGMO, EZH2, PLGLA, B4GALT4, KRT6A, ACTMAP, MIR497, HNF4A, MTM1, RIF1, MIR4761, UNC5CL, GMPS, DNAJC15, LBX2, RRAGD, TCF23, NOTUM,
AURKA, RNF19B, NUP214, PCNX3, NEK11, PYGL, ENO2, KDM5B, IFIT3, SLC25A25, MIEF1, CLDN14, PABPC4L, NCOA4, TMEM256, WIPF1, MIR4505, PLIN4, PRODH2, PNCK, SNRPD2, TATDN3, PRADC1, PPIL2, GOLPH3,
PDE1A, SMLR1, SYNCRIP, LINC01126, PGBDF, SLC28A1, USP8, SIRT5, CDC34, BET1, CAMSAP3, TBXAS1, LAPTM4A, MYB, LCE1D, ZMYND15, TSLIG3B, GALE, UPP1, RNF31, ARL6IP6, FNIP1, ASPA, DOC2GP, ENPP3,
FABP2, CRIPT, SRCAP, CDHR5, SLC22A11, SLC40A1, CNNM3, SNORA31, STX16, ALOX12-AS1, CLEC18C, SOD2-OT1, SHLD1, CLTC, SNORD83A, PHLDB2, MNS1, SARM1, SYAP1, SCG3, SETX, AFAP1-AS1, ACSM2B, MIR1469, ITIH1,
INO80E, SLC33A2, ZNF436-AS1, GAPDH, DOK7, LINC02913, MMP7, PECR, SAMD1, CDIP1, RBM39, SLC67A1-AS, AFG2A, ELOA3BP, UCP3, NOTCH3, LPP-AS2, ETFDH, TMEM147-AS1, MAPK14, SCAP, GEMIN6, C17orf107, H2AC1, NSDHL,
TMEM37, ZNF564, LEFTY1, GTPBP2, FAM170A, BCL11A, BTN2A3P, ARID5B, SRCIN1, CRACR2B, SMARCB1, EMX2OS, ALLC, TXLNA, IGF2BP2-AS1, NUDT8, H4C11, SNTG1, C4orf46, H2BC5, CASP2, MMACHC, GAGE2D, RNASE2, AMMECR1,
FLOT1, TTR, ADGRA2, UBA6-DT, XRN2, AGXT2, TSHZ2, TMEM259, ZFAND2B, ECHDC2, ABCC2, RAB43, SGK2, HDLBP, LINC02418, SDE2, INHBE, OR1L4, C2, KRT15, DNAJC19, IRAK1, SLC51A, PRMT2IP, LURAP1L,
ESR1, RITA1, AKR1C3, ABCD3, TXNDC11, FES, DENND5B-AS1, TP53BP2, ZNF555, NPHP4, MIR1180, ICMT, SPTBN2, CXXC4, IL31, RUMY1, MTA1, PGBD1, KCTD20, SPDYC, VWA1, RBKS, TAF9, OSBPL11, H2BC18,
OR2F1, HES3, PI4KAP1, APOC2, PAXX, CSF3R, PERP, ACLY, HILPDA, PPFIA3, ARHGAP30, PTPRG, SLC25A51, TTYH3, DSCR4, SETD1A, F7, NFATC2, KCTD1, SERPINA1, NSL1, CXorf65, HNRNPR, RHD, REEP4,
TMEM150A, CAPN6, PLCD1, LIN28B-AS1, ARL4A, H1-3, SLC31A1, CYP3A4, SLC7A9, ARX, ICAM5, DSCR8, OR4N2, APOA2, LRRC1, TNXA, CYP7A1, INSYN1, TMEM63A, CCDC148, ANKHD1-EIF4EBP3, WDR90, ATF2, DYNLL1, SNORA74B,
GPX4, SMG7, MAGEA2B, CABP4, CREB3L3, STAG2, ARHGEF26, MACROH2A1, NOXA1, HOXB9, BMP10, KPNB1, SLC6A11, PAGE1, FBXO11, TAGLN2, NRAS, SDSL, ZC3H18, TMBIM6, NR2F2, GAGE1, RUMY4, SUN5, SRC,
ZFP36, SLC7A5P1, RAP1GAP, MLST8, COPS4, RTP3, ZNF692, MTTP, EFNA1, VWDE, ADAM12, NCOA2, ELOA3P, RRAGA, FOXA1, AMBP, DRG2, MAGEB1, POLH, KLHDC7B, LDLR, CYP4A11, FAM241A, HIPK2, MORF4L1,
VEGFA, TSC22D4, CASKIN2, GDF15, PABPN1, CSNK2B, LOC285074, CRYGC, MPC2, LSM5, PPARGC1A, ETV2, ETFB, PUS10, CRABP2, INSIG2, ZNF22-AS1, EEFSEC, ARMH3, BCAR3, H1-9P, KHNYN, TMEM254-AS1, NXPH2, WNT9B,
MAF, PGLYRP2, CREB5, SHFL, ORMDL3, NAV2-AS5, ORC2, FOXO1, SCNM1, ZNHIT3, MAGEB2, PPP4R3C, MDK, RMDN2, HNMT, DNAJC14, NEK3, ITGAE, MGAT2, TMEM82, ADAM21, NLGN2, DNPEP, STAT2, SLC2A1,
PRKAA2, H2AC6, UNC93A, PGF, GAGE4, CST3, CD86, PPIAL4F, C3orf85, NR0B2, DLGAP4, ANGPTL8, IBTK, ZNF782, HTT, TRIP6, PLCB1, SRRM1, RIPPLY1, LTB, EHBP1, ZSWIM1, SUB1, CCDC6, NEK2,
SLC22A31, CFB, HBZ, REL-DT, TOP2A, LAMTOR5, PTPA, ZBTB22, CHKB-DT, PLOD3, ACSF2, MIR634, FOXP1, ASTN2, MED1, SRPK2, RPS6KA4, ALKBH7, CIZ1, NRBF2, SLC22A10, BAG6, CCL15, HNRNPD, SLC26A1,
SNX6, ARHGEF10L, MTFP1, APOF, NIN, NRG1, SLC6A10P, MAFG, TIMCC, OR4N4, ACP2, APOM, PA2G4P4, COPS5, DNAJC22, CCDC42, EIPR1, N4BP2L1, PNRC2, CEACAM18, SNORD83B, ERRFI1, LOC100128568, LOC100128361, MIR141,
TMEM89, ZNF764, FAM99B, COL11A2, SMG1P5, PRKAR2B, DOCK6, GCDH, NUDT9, RNF181, PLG, SNORA36C, OGFOD2, SULT1E1, SEZ6, IRF5, ADRB3, FLVCR2, CYP2B6, ACTR3C, PPIAL4C, GLTPD2, ZNF512B, KANK2, SARDH,
SPTSSA, HEMGN, MIR3193, C2CD4D-AS1, PNRC1, FAM219A, HPCAL1, EIF5, GH1, SERPINC1, HS6ST2, TMEM198B, APOA4, KHDC4, ENPEP, TPGS2, SLC22A6, GLRX2, RBP5, PTK7, ASGR1, DYNC1H1, SLK, NUDT7, SLC2A2,
SIRT1, SMAP2, TOE1, UGT1A1, LINS1, DCLRE1C, BSCL2, HSD17B13, C1GALT1, ALDH1A2, RIPOR3, SLC16A5, TPT1, RND2, MIR4648, PPIAL4A, VTA1, KCNE5, BCL6, ACE, PFKM, FOXA2, SUDS3, STAR, H2BC4,
ENTPD8, B3GALT1, TBP, MIR26B, NAPEPLD, H2BC8, BCL2L1, NMRAL2P, CISD3, ZACN, EP400P1, ABCC3, THOC6, PLCXD1, SRPK1, TPM4, AFAP1, EYA4, SLC2A9, SMAD4, USP18, NEU4, WT1-AS, LIN52, MYT1,
RAB11FIP3, PCDH9, H3C6, LAMB2, RSBN1L, SLC11A2, ABCB4, PCDH17, MGST2, RFX7, NUDCD1, C6orf136, UBFD1, UGDH, GCK, MDM2, FGF14-IT1, ZNF428, PDLIM2, VCX3B, TRIM31, MYD88, DCTN6, CEP170B, COL13A1,
MTRNR2L2, MSH3, DRAIC, PUSL1, EHMT1, GAS6-DT, MIR629, AFMID, MEGF8, PHF5A, ANKRD30BL, NELFB, H3C1, EIF5A, LGALS2, SGMS2, CNTF, REP15, ELF1, HBA2, FBLL1, TMEM74B, MIR548AE2, DCTN1, RASA4,
LEMD2, RPL34, SH3PXD2B, GRIN2C, IL7, C5, POR, PRRT1, HSD17B11, MC1R, EPS8L2, KDM2A, PKLR, GALT, KRT6C, SPHK1, GAL3ST3, H4C5, CEBPA, ZNF460, AP4S1, ARHGEF25, CDK11B, AJUBA, TRDMT1,
MED8, LINC02291, SEPTIN12, UPP2, P2RX1, CDX1, MOGAT3, LINC00304, ARL5A, LOC100506368, TLDC2, CYP2C9, LTB4R2, TRIM15, STPG3, RO60, NELFE, C11orf86, DMTN, EGLN3, TMBIM1, H2BC6, PCLO, MAGEA6, VPS54,
IST1, FAM185A, PIF1, HPS1, NEAT1, ADAMTS19, RPL35, PHAF1, MIR4450, GHITM, UBE2R2, CDHR2, HDAC1, H1-4, SCO2, GATA1, AFAP1L2, FBXL9P, NSMAF, RPP25, CISD1, CORO2A, TMEM127, CXCL17, WDR45,
KCNQ1, LOC728743, KRT1, NADK, TAFA2, CA9, MBNL2, LINC01091, PSME3IP1, RPS3A, FAM169A, NOL7, PLEKHA3, HAGH, PRRC1, GGA1, BCL3, SKP1, KRT75, ARL17B, ASB7, BCAR1, FDFT1, PSMG2, PLK2,
CYB5R3, DYNLRB1, PAFAH2, HSPBP1, DNMT3A, SCOC, ZP3, IPO5, CCDC142, SMIM20, HEATR4, SNORA17B, ENTPD1-AS1, PARP4, CFAP161, SKIDA1, KIF21A, SLC26A2, HCFC1, LOC148709, PSMD1, LINC02092, ZFR, USP37, SCARNA12,
TLE5, SNORD88B, BMF, SAXO2, HACL1, TRIM14, ZMAT2, RARG, MTARC1, CTCFL, USP26, GPR108, SMYD5, MRPL2, EXOC3L4, NECTIN4, KYNU, SHBG, FXYD1, NUP153, NGEF, HELZ, KNCN, CTDSP1, AKAP14,
ROCK1P1, YTHDC2, TP53BP1, SEC24A, GFM2, MAOB, ABCD1, KLHL24, PRR3, C8G, SPATS2L, PIGL, PAIP2, TAC4, HSPE1, GCLC, SMAD2, ADGRF3, MDGA1, ABCG5, BLOC1S5-TXNDC5, SLC22A20P, CITED2, GSTO2, PAM16,
SLC35E1, HYAL2, CTSA, POLD4, PCSK4, LOC100131496, LOC100506585, PTK2B, G0S2, CEP68, POLR2B, SPPL2A, PPM1N, SLC26A3, ACP4, MAN2C1, MOV10L1, PABPC1L2A, KLF6, BCKDK, SLC1A3, TMEM242, RNF183, MIR200C, CPPED1,
TAX1BP1, MAPK7, NDUFA6, GBX1, RIT1, UNCX, FGB, SRSF4, MIR4691, MARCHF8, ZNF567, ZAP70, MYOD1, TMC6, CATIP, DNMBP-AS1, FOXE3, CCR6, SAPCD2, RAMP2, PLEKHS1, BAZ1B, CD7, ANXA9, AFP,
GLRX, INCA1, UCN2, SELENOP, DBI, TTC19, RNF144A, SCARNA10, MAPK8IP1, CORO1C, MYH7, MIR4779, VAMP2, H2BC9, PDE6G, CFI, DUSP15, CHD9, AZGP1, H1-6, TMUB1, BORCS7-ASMT, CDC42BPA, GPR18, ATN1,
FZD5, GFER, CLASP2, FBXL6, PTPRH, ATL2, SEPTIN9, MIR718, PSMF1, MIR5587, RNF103, MAP2K3, ELF3, MGME1, HTR1D, H3C7, SGK1, PEX13, DTL, ARRDC5, IPO13, TTI1, SOWAHD, CSAG1, GAL3ST1,
ARL17A, TKTL1, SOD1, NOP9, SEMA3B, HEPH, MPND, PCGF5, POM121, KNL1, LMNA, SPN, NSD2, TLCD4-RWDD3, SLC22A25, PUS1, FUT1, FZD10-AS1, HMOX1, LINC00479, DDB1, PLEKHA7, COX20, PAK4, ARHGEF5,
AADACP1, GRHL1, TINAGL1, GVINP1, KRTAP5-7, USP15, TSPYL3, CAMKK2, MT1F, SEC22B, MLLT6, PGM2, LRRC8E, SLC22A9, HADHA, SLC25A28, ZNF175, IYD, CIDEB, SEC31B, FOXQ1, EIF3B, MTRNR2L8, NFE2, CACNB2,
TRUB1, ACY1, PDX1, SLC2A4RG, FBXO31, PRUNE1, ABCG8, SHISA6, AGFG2, CNOT2, JUND, LINC00242, AGT, SSH2, PHEX, AIG1, SRSF11, ASPSCR1, PHYH, XPO1, LIMS2, NPPA, ADAMTS3, MIR5698, CDC6,
CRPPA, ANKS1A, LARGE-AS1, AASS, NSMCE1, CPA2, MIR99A, POLR2H, GIP, ZNF70, C3, YJU2B, KRT8, EBI3, PPP5D1P, NUMB, FUT5, EPB41, NPTN, UBAP2L, B4GAT1, NEDD9, GIPC2, MIR4649, HSPD1,
CD2BP2, OTC, SNORA80B, C19orf33, LIPC, TLCD2, PPP2R5C, SMAD7, LINC01124, PRELID1, MIR1236, TYMP, TTC9C, CDH23, FANCC, S100A13, TTC38, NOL12, MIR4746, BRCA1, APOA1, MBL2, ACAA2, MLF2, CBX3P2,
ADD2, LOC100507547, HBP1, VCX, TNFSF4, RSAD1, GAGE2C, SEMA4G, NR1I2, OTOP2, UMODL1, NOSTRIN, DUSP6, MCUR1, SYNDIG1L, HSD17B4, UQCR10, FBXW5, FUT2BP, CIART, ASH2L, ADAM17, STEAP2, GDF7, ALG11,
LOC100129046, ISG20L2, CCR10, RHAG, SLC20A1, RDH16, SLC27A5, GHRLOS, INSR, CLN6, RAPGEF2, CCN2, SLC45A4, FOXD2, IL1RN, MYC, NTF3, CLDN19, ABHD14B, SEBOX, CD70, SLC34A3, BLTP3B, AHSG, JPH1,
NT5C3A, GABRR2, ALMS1P1, ENC1, PLIN1, KLC4, CEACAM1, FUOM, ITPRID1, SNORD88C, REG4, VDR, PPIAL4D, SACK1H, DHRS1, ABAT, APOA5, GNS, MBNL3, MYH10, TECTB, TMA7, SEPHS2, LINC00870, TFDP2,
ANKHD1, UCKL1, AJM1, CHD2, TNXB, LRP10, CERK, BHLHA15, BARX1, SACK1C, ABHD16B, PHACTR2, DPP6, CCNL1, CRMA, LPIN3, ACSM3, ELAVL4, H2BC10, FABP1, GDI2, FADS3, ADH4, SLCO2B1, MIR3178,
PLIN5, PCK1, PSMA5, DMAP1, CD302, NQO2, VAMP5, C1orf56, STOML2, PIGS, OLA1, PAGR1, ERBB3, GYS2, IMMT, TP53INP2, ANKRD52, SLC35D1, ZNF805, MAP4K3, EEF1B2, H2AX, TMEM250, CCDC8, MIR22,
RMND1, PCDH7, KRCC1, SWT1, OSTF1, KRT13, BCL9L, PCM1, NCOA1, CES1, ANXA2, ADAMTS9, MEIOB, PLXNB1, PIM1, TRIM24, TCOF1, DNER, GLG1, GOLGA4, APOL4, AKAP1, LIME1, CHCHD10, CATSPER4,
ZNF587, TCIM, PALS1, ZNF224, LHB, TMEM140, CCDC93, ERN1, SP5, HOXA3, GMNN, ACBD4, SCD, NR1I3, PPARGC1B, SYNGAP1, GPR143, ISYNA1, IL20RB, PSME1, LINC00313, HADH, ATAT1, SFRP4, FADS2,
USP39, DHRS2, AP1AR, DOK4, H3C2, FGD5, ITPRID2, TSKU, PALM2AKAP2, FALEC, NR1H3, TMEM51, CBR1, C4A, CCDC90B, KANK1, ISL1, ZNF589, NFIA, PRKAR1B, MIR9-2, CXADR, CDS2, CELSR3, NFKBIA,
MCTP2, RGP1, UBASH3A, ECI2, VMA22, NMU, ZBTB35, SIPA1, UHRF1, SEPTIN4, TPI1, GTSF1, CRYBG1, LINC02878, SPRY4, ZKSCAN2, HOXA4, CARHSP1, SNORA41, CEBPB, NIPAL1, PRCD, C4B, TF, CMBL,
SLC5A9, FKBP15, BPIFB2, CITED1, KCNJ11, ENKD1, ICAM4, ENTPD2, C1QTNF1-AS1, CHP1, BAD, SERHL2, LMTK1, HSPA1B, RWDD1, EPHX2, RHOF, GNAL, PRDX5, UBR4, HSPA2, LINC01349, ALDH3B1, MIR497HG, LINC00910,
UBE2E2, PRR14L, MAGEA12, B3GNT2, FGF13, GPR39, MIR3529, MTMR4, NFKBIL1, SLC38A3, KLHL33, MIR4653, RAB37, CLIC1, SNORD88A, SOWAHB, CD160, LEF1, LBX2-AS1, CYP1A1, PINK1, MTRNR2L1, CKMT1A, SFXN1, RTKN2,
ZNF747, MIR548AO, ALDH5A1, DCAF11, CDK11A, CRY2
